Organism: Gallus gallus
Source: Gene Ontology annotations
Aspect: biological process
Evidence codes: IBA biological aspect of ancestor; IEA electronic annotation

Genes annotated directly (1):
- A0A8V0XPS2: involved in, IBA; IEA

GO term: regulation of cobalamin catabolic process
Any process that modulates the frequency, rate or extent of cobalamin (vitamin B12) catabolic process.
Identifier: GO:0106064
Parent terms: is a regulation of tetrapyrrole metabolic process
Regulates: regulates cobalamin metabolic process
Child terms with annotated genes: positive regulation of cobalamin catabolic process (1)
